# CRB1

Organism: Homo sapiens
Source: miEAA, miRTarBase mature

microRNAs (8):
- hsa-miR-4477b
- hsa-miR-561-3p
- hsa-miR-18b-5p
- hsa-miR-124-3p
- hsa-miR-4735-3p
- hsa-miR-18a-5p
- hsa-miR-323a-5p
- hsa-miR-7856-5p
